Set: Yaba monkey tumor virus 66R
Species: Homo sapiens
Database: Enrichr library Virus-Host PPI P-HIPSTer 2020
Set type: human proteins that interact, or are predicted to interact, with a virus or viral protein
Resource: http://phipster.org/

Genes (50):
- ABLIM2 (actin binding LIM protein family member 2)
- ADAP1 (ArfGAP with dual PH domains 1)
- AGAP2 (ArfGAP with GTPase domain, ankyrin repeat and PH domain 2)
- ARAP1 (ArfGAP with RhoGAP domain, ankyrin repeat and PH domain 1)
- ATP5F1B (ATP synthase F1 subunit beta)
- BRCA1 (BRCA1 DNA repair associated)
- CFTR (CF transmembrane conductance regulator)
- DSP (desmoplakin)
- ESR1 (estrogen receptor 1)
- GIT1 (GIT ArfGAP 1)
- GIT2 (GIT ArfGAP 2)
- GRB2 (growth factor receptor bound protein 2)
- HDAC1 (histone deacetylase 1)
- ISL2 (ISL LIM homeobox 2)
- LDB3 (LIM domain binding 3)
- LHX1 (LIM homeobox 1)
- LIMA1 (LIM domain and actin binding 1)
- LIMD1 (LIM domain containing 1)
- LIMD2 (LIM domain containing 2)
- LIMK1 (LIM domain kinase 1)
- LIMK2 (LIM domain kinase 2)
- LIMS1 (LIM zinc finger domain containing 1)
- LIMS2 (LIM zinc finger domain containing 2)
- LMO2 (LIM domain only 2)
- LMO7 (LIM domain 7)
- LPP (LIM domain containing preferred translocation partner in lipoma)
- NR4A3 (nuclear receptor subfamily 4 group A member 3)
- OVOL3 (ovo like zinc finger 3)
- PAICS (phosphoribosylaminoimidazole carboxylase and phosphoribosylaminoimidazolesuccinocarboxamide synthase)
- PDLIM5 (PDZ and LIM domain 5)
- PDLIM7 (PDZ and LIM domain 7)
- PRICKLE1 (prickle planar cell polarity protein 1)
- PXN (paxillin)
- RB1 (RB transcriptional corepressor 1)
- RBL1 (RB transcriptional corepressor like 1)
- RBL2 (RB transcriptional corepressor like 2)
- SMAD3 (SMAD family member 3)
- SMAP1 (small ArfGAP 1)
- SRC (SRC proto-oncogene, non-receptor tyrosine kinase)
- STAT1 (signal transducer and activator of transcription 1)
- STAT3 (signal transducer and activator of transcription 3)
- TAP2 (transporter 2, ATP binding cassette subfamily B member)
- TGFB1I1 (transforming growth factor beta 1 induced transcript 1)
- TK1 (thymidine kinase 1)
- TRIM28 (tripartite motif containing 28)
- VCP (valosin containing protein)
- ZNF185 (zinc finger protein 185 with LIM domain)
- ZNF358 (zinc finger protein 358)
- ZNF517 (zinc finger protein 517)
- ZNF593 (zinc finger protein 593)
